positive regulation of mRNA processing
Rattus norvegicus, Gene Ontology annotations

Any process that activates or increases the frequency, rate or extent of mRNA processing.

Identifier: GO:0050685
Synonyms: up regulation of mRNA processing; up-regulation of mRNA processing; upregulation of mRNA processing
Parent terms: is a regulation of mRNA processing; is a positive regulation of mRNA metabolic process
Regulates: positively regulates mRNA processing
Child terms with annotated genes: positive regulation of mRNA 3'-end processing (5); positive regulation of mRNA splicing, via spliceosome (24)
Aspect: biological process
Evidence codes: IDA direct assay

Genes annotated directly (1):
- Adarb1 (adenosine deaminase, RNA-specific, B1): involved in, IDA PMID:10331393

Further genes annotated to more specific terms (28):
- Zfp64 (zinc finger protein 64)
- Rps6kb1 (ribosomal protein S6 kinase B1)
- Obi1 (ORC ubiquitin ligase 1)
- Snw1 (SNW domain containing 1)
- Ccnb1 (cyclin B1)
- Prpf19 (pre-mRNA processing factor 19)
- Eif1 (eukaryotic translation initiation factor 1)
- Exosc10 (exosome component 10)
- Celf3 (CUGBP, Elav-like family member 3)
- Ncbp1 (nuclear cap binding protein subunit 1)
- Dhx36 (DEAH-box helicase 36)
- Rbmxl1 (Rbmx like 1)
- Ncbp2 (nuclear cap binding protein subunit 2)
- Upf1 (UPF1, RNA helicase and ATPase)
- Nup98 (nucleoporin 98 and 96 precursor)
- Prdx6 (peroxiredoxin 6)
- Hmx2 (H6 family homeobox 2)
- Cdc73 (cell division cycle 73)
- Dazap1 (DAZ associated protein 1)
- Eif4a3 (eukaryotic translation initiation factor 4A3)
- Tra2a (transformer 2 alpha)
- Snrnp70 (small nuclear ribonucleoprotein U1 subunit 70)
- Slc39a5 (solute carrier family 39 member 5)
- Thrap3 (thyroid hormone receptor associated protein 3)
- Tra2b (transformer 2 beta)
- Celf4 (CUGBP, Elav-like family member 4)
- Lmntd2 (lamin tail domain containing 2)
- Hspa8 (heat shock protein family A (Hsp70) member 8)
